Leukoencephalopathy with Dystonia and Motor Neuropathy
Homo sapiens, Rat Genome Database disease ontology annotations

Identifier: DOID:9004065
Synonyms: autosomal dominant isolated somatotropin deficiency; leukoencephalopathy with dystonia and motor neuropathy, SCPx-deficient; LKDMN; STEROL CARRIER PROTEIN 2 DEFICIENCY
Parent terms: is a polyneuropathy; is a dystonia; is a Leukoencephalopathies
Evidence codes: IAGP association of genotype and phenotype

Genes annotated directly (1):
- SCP2 (sterol carrier protein 2): IAGP from ClinVar; IAGP from OMIM; IAGP from ClinVar PMID:16199547; 4 more
